microRNA set: SHC4
Species: Homo sapiens
Database: miEAA, miRTarBase mature

microRNAs (8):
- hsa-miR-302c-5p
- hsa-miR-3143
- hsa-miR-335-5p
- hsa-miR-455-3p
- hsa-miR-543
- hsa-miR-552-5p
- hsa-miR-6499-3p
- hsa-miR-6516-5p
